Gene list: PMC10156167-elife-86206-supp4.xlsx-KO CM EXONKO-Up-Regulated Genes
Species: Homo sapiens
Database: Enrichr library Rummagene signatures
Study: PMC10156167
Set type: gene sets mined from supplementary tables of open-access papers
Resource: https://rummagene.com/

Labelled up (386):
A2M, AAK1, AARD, ACSL3, ACSL4, ACTA1, ACTC1, ACTN2, ACTN4, ADGRG2, ADM2, AGL, AKIRIN1, AKR1C1, AKR1C2, AKR1C3, AKR1C4, ALAS1, AMOTL2, ANKRD1, ANTXR2, ANXA3, ANXA4, ANXA5, ANXA6,
AP1S2, APOB, APOE, APPL2, ARMCX3, ASPG, ATF3, ATF7IP2, ATP11C, ATP1B1, ATP5F1A, ATP5F1B, ATP5MC1, ATP5MC3, ATP5MK, ATP5PD, ATP6V0C, B2M, BAG1, BAMBI, BANK1, BBS9, BCLAF1, BEX1, BEX2,
BLOC1S1, BMP2, BMPER, BPNT2, BRINP2, BST2, BZW2, CA8, CADPS, CAMK2D, CAPN3, CAVIN3, CBLN2, CBX4, CCDC107, CCDC160, CCDC80, CCN1, CD99, CDC42EP3, CEACAM21, CENPW, CEP95, CFAP418, CFC1,
CFC1B, CIB2, CISD1, CITED4, CKM, CLDN2, CLEC11A, CLTB, CMYA5, CNN1, COL11A2, COL2A1, COX5B, COX6A1, COX6B1, COX7A2, COX7A2P2, COX7B, COX8A, COXFA4, CPEB4, CRMP1, CTSA, CYCS, DAAM1,
DAG1, DBI, DCAF6, DCBLD2, DCXR, DENND4C, DGKI, DHRS7B, DHX32, DIXDC1, DLAT, DNAJC15, DOK4, DOK5, DOK6, DPY19L4, DSTN, DYNLT1, DYNLT3, DYRK2, EDNRA, EEF1A2, ELL3, EMC8, ENSA,
ENTREP1, EPCAM, EPSTI1, ESD, ESYT1, EXOSC7, F11R, FABP3, FAHD1, FAS, FBLN2, FBXO32, FCER1A, FERMT1, FHOD3, FLNC, FNIP2, FOXH1, FRAS1, FST, G3BP2, GABPA, GADD45B, GADD45G, GANC,
GATA6, GBE1, GM2A, GOT1, GPAT3, GPC3, GPR17, GPR183, GPRIN3, GRIA3, GRIPAP1, GRXCR2, GUCY1A1, GYPA, GYPB, GYPE, HACD1, HAGH, HAPLN1, HAX1, HDAC9, HEG1, HERC3, HES1, HMCN1,
HPSE2, HRAS, HSPB1, HSPB2, IDE, IL13RA1, IMPA2, IRAG1, IRAK4, ITGA6, ITGB3BP, ITM2C, JUND, KALRN, KCNJ5, KCTD12, KDM6A, KIF1B, KIF21A, KLHDC8B, KLHL13, KLHL4, KRT8, LAMB2, LDB3,
LDLR, LGI2, LGMN, LIPA, LMNA, LMOD1, LMTK2, LRRC2, LRRN4, LTBP1, MACF1, MAGED1, MAGED2, MAGI2, MAP1A, MAP3K20, MED24, MFGE8, MGAT4B, MGST2, MGST3, MID1, MID1IP1, MIMS2, MITF,
MMP11, MOSPD1, MPC1, MRAS, MRPL41, MSMO1, MTMR1, MYBPC3, MYH6, MYL3, MYL4, MYL7, MYLIP, MYLK3, MYOCD, MYOF, NDUFA1, NDUFA8, NDUFB2, NDUFB5, NDUFB7, NEBL, NES, NFIC, NODAL,
NPY, NT5C2, NUP62, OGDH, ORAI1, OSBPL3, OTUD6B, OXR1, PALM2AKAP2, PAM, PCGF5, PDE4DIP, PFKP, PFN1, PGA3, PGA4, PGA5, PGAM1, PGAM4, PGK1, PHACTR2, PHF6, PHGDH, PIP4K2A, PKIB,
PKM, PLCB1, PLEKHA7, PLPP1, PLPPR4, PNKD, PODXL, POPDC2, PPM1N, PRADC1, PRDX2, PRDX5, PRKAB2, PRKAR2B, PRSS23, PSAP, PSMD7, PTH1R, PTRH2, PUS7L, RAPH1, RASGRP2, RBMX2, RCOR3, RELN,
RNF24, RPGR, RPL22, RPS6KA3, RREB1, RSPO3, RTN4, RYBP, SC5D, SELENOW, SEPTIN7, SERPINB6, SERPINB9, SERPINH1, SEZ6L2, SGPP2, SH3BGR, SH3BP4, SH3KBP1, SHD, SIPA1L2, SLC25A3, SLC25A4, SLC2A14, SLC2A3,
SLC31A1, SLC39A8, SLC40A1, SLC7A11, SLITRK4, SLN, SMPX, SMS, SOD3, SPAG7, SPECC1, SPTBN1, SRGAP1, SRP14, ST3GAL1, STAC, STAG2, STAT3, SYTL5, TAGLN, TBKBP1, TCEA3, TECRL, TEX9, TFRC,
THBS1, TIMM17A, TIMM8B, TLE1, TMCO6, TMEM185A, TMEM230, TMEM38A, TMEM47, TMEM88, TNNC1, TPI1, TPM1, TPPP2, TPST2, TRAPPC5, TRIB3, TRIM24, TRIM63, TSPAN7, TSPYL5, TUSC1, TXNRD2, UBC, UCHL3,
UGP2, UNC45B, UQCRH, UQCRHL, UTRN, VDAC2, WDPCP, WNK2, XIRP1, ZFR2, ZMAT4
